Toxoplasma gondii VEG: curated Gene Ontology annotations
Source: UniProt-GOA
Evidence codes: EXP inferred from experiment; IDA direct assay; IMP mutant phenotype; IPI physical interaction; ISS sequence or structural similarity

adhesion of symbiont to host cell (biological process, GO:0044650)
- TGVEG_236040 (Fructose-bisphosphate aldolase): involved in, IMP PMID:19380114

biological process involved in symbiotic interaction (biological process, GO:0044403)
- TGVEG_236040: involved in, IMP PMID:19380114

exit from host cell (biological process, GO:0035891)
- PLP1 (Perforin-like protein 1): involved in, IDA PMID:19095897; involved in, IDA PMID:30513119

fructose 1,6-bisphosphate metabolic process (biological process, GO:0030388)
- TGVEG_236040: involved in, IMP PMID:19380114

mRNA splicing, via spliceosome (biological process, GO:0000398)
- CACTIN (Splicing factor Cactin): involved in, ISS

positive regulation of ATP biosynthetic process (biological process, GO:2001171)
- TGVEG_236040: involved in, IMP PMID:19380114

positive regulation of G2/M transition of mitotic cell cycle (biological process, GO:0010971)
- CACTIN: involved in, IMP PMID:22486860

positive regulation of cell population proliferation (biological process, GO:0008284)
- TGVEG_236040: involved in, IMP PMID:19380114

protein homooligomerization (biological process, GO:0051260)
- CACTIN: involved in, IDA PMID:22486860

regulation of cell differentiation (biological process, GO:0045595)
- CACTIN: involved in, IMP PMID:22486860

regulation of gene expression (biological process, GO:0010468)
- CACTIN: involved in, IMP PMID:22486860

symbiont entry into host (biological process, GO:0044409)
- TGVEG_236040: involved in, IMP PMID:19380114

apical cytoplasm (cellular component, GO:0090651)
- TGVEG_236040: located in, IMP PMID:19380114

extracellular region (cellular component, GO:0005576)
- TGVEG_236040: located in, IMP PMID:19380114

microneme membrane (cellular component, GO:0033163)
- PLP1: located in, IDA PMID:25746893

nucleus (cellular component, GO:0005634)
- CACTIN: located in, EXP PMID:22486860; located in, ISS

symbiont-containing vacuole membrane (cellular component, GO:0020005)
- PLP1: is active in, IDA PMID:19095897

actin filament binding (molecular function, GO:0051015)
- TGVEG_236040: enables, IPI with UniProtKB:P68135 PMID:19380114

fructose-bisphosphate aldolase activity (molecular function, GO:0004332)
- TGVEG_236040: enables, IMP PMID:19380114

protein binding (molecular function, GO:0005515)
- TGVEG_201780 (VWFA domain-containing protein): enables, IPI with UniProtKB:B9PW35 PMID:19380114
- TGVEG_236040: enables, IPI with UniProtKB:A0A0F7UZH2 PMID:19380114

wide pore channel activity (molecular function, GO:0022829)
- PLP1: enables, IDA (occurs in symbiont-containing vacuole membrane; part of exit from host cell) PMID:19095897; enables, IDA PMID:30513119
